SLC20A1 (Homo sapiens): relations recorded in MSigDB transcription factor motif sets

SLC20A1 has its expression controlled by ATP12A; ESR1; FOXF2; FOXN1; HMX1; JUN; MYC; MYCN; NKX2-1; PAX2; PDX1; TEF.